gizzard smooth muscle
Homo sapiens, Harmonizome dataset TISSUES Text-mining Tissue Protein Expression Evidence Scores

Set type: tissue
Association: protein-tissue associations from automated text-mining of biomedical literature
Measurement: association by text-mining

Genes (81):
CALD1, MYLK, TPM1, VCL, CALM3, CALM2, CALM1, MYLK2, S100A11, ENTPD2, MYLK3, NKX3-2, MYL12A, DNAH8, SAMD4A, ARPC5, TAGLN, ACTG1, MB, NEXN, ARPC2, GKN1, MYL9, MYL11, SRI,
RXYLT1, TUBB, MYO1A, ACTG2, PYGB, PYGL, PYGM, ACTN1, ATAD3A, TTN, ACTN2, TNNT2, SYNM, ACTB, MYH2, HTR1F, MYOM2, CSN1S1, PRP4K, TLK1, MGAM, STK4, NT5E, FLNB, MAP4K5,
PRKD3, PLK4, HLA-DQB1, LMAN1, SMTN, GSN, AK1, DNM2, SRRM1, PXN, CDH13, ACTN4, RBMS1, SLC3A2, MYH11, FN1, MARK2, MYO5A, MYH9, MYL2, DAXX, FLNC, DYRK1A, RAP2B, RAB1B,
SAR1A, ARF3, CDIPT, CAPN2, JAG2, DMD
